# mannose transmembrane transporter activity (GO:0015578)

Organism: Saccharomyces cerevisiae
Source: YeastEnrichr library GO Molecular Function 2018
Set type: genes annotated to a Gene Ontology molecular function

Genes (15):
HXT17 HXT4 HXT11 HXT3 HXT10 HXT8 HXT5 HXT13 HXT16 HXT7 HXT15 HXT1 HXT2 HXT6 HXT9
